Gene set: PMC7756074-Table 8.xlsx-Down-regulated-Table S8B Host Response Pathways Associated Down-Regulated Expressed Genes In High Viral Load Compared To Low Viral Load Of Lungs Autopsy Of COVID-19 Patients
Species: Homo sapiens
Database: Enrichr library Rummagene signatures
Study: PMC7756074
Set type: gene sets mined from supplementary tables of open-access papers
Resource: https://rummagene.com/

Labelled down (25):
- BMP7 (bone morphogenetic protein 7)
- CAMK2A (calcium/calmodulin dependent protein kinase II alpha)
- CAMK2B (calcium/calmodulin dependent protein kinase II beta)
- CCR3 (C-C motif chemokine receptor 3)
- CYP24A1 (cytochrome P450 family 24 subfamily A member 1)
- CYP27B1 (cytochrome P450 family 27 subfamily B member 1)
- CYSLTR2 (cysteinyl leukotriene receptor 2)
- FGF17 (fibroblast growth factor 17)
- HMOX1 (heme oxygenase 1)
- IL12B (interleukin 12B)
- IL1B (interleukin 1 beta)
- IL6 (interleukin 6)
- MAPK13 (mitogen-activated protein kinase 13)
- MECP2 (methyl-CpG binding protein 2)
- MMP9 (matrix metallopeptidase 9)
- MUC5B (mucin 5B, oligomeric mucus/gel-forming)
- PIK3C2B (phosphatidylinositol-4-phosphate 3-kinase catalytic subunit type 2 beta)
- PRKCA (protein kinase C alpha)
- PRKCB (protein kinase C beta)
- PTGS2 (prostaglandin-endoperoxide synthase 2)
- RXRA (retinoid X receptor alpha)
- SFTPC (surfactant protein C)
- TGFA (transforming growth factor alpha)
- TNF (tumor necrosis factor)
- VDR (vitamin D receptor)
